# HUO9

Organism: Homo sapiens
Source: Harmonizome dataset DepMap CRISPR Gene Dependency
Set type: cell line
Association: gene-cell line associations by sensitivity of cell line to gene knockdown
Measurement: relative cell proliferation

Genes (944):
MC3R, FBN2, HSPA4L, KLHL28, GNAL, TNK1, MIA3, TPSD1, CGREF1, TGFB1, LYVE1, TOGARAM1, MSH3, SPINK4, MID2, THBD, CST11, GDA, RTL5, AGMO, ADRB2, HYAL2, VWDE, BMP5, TMPRSS5,
BTNL8, ZNF688, SYDE2, CBLN2, NKX2-4, WIF1, ZNF485, CXorf38, SATB2, PTGR2, DTHD1, PLEKHF2, MYH8, NEU3, METTL25, UBAP1L, GHR, B4GALT6, LYPD3, KLK5, CNKSR1, CCDC185, IL4R, PLIN5, MT1M,
SP7, KRTAP1-1, PFN3, CLN3, CDKN2A, LBX1, TANK, KIFAP3, QSOX1, LCTL, KCNJ5, LRRC58, SERAC1, TCFL5, SLC10A3, TFF2, IFIT1B, TRIM47, RABGAP1, SLC6A2, ZDHHC15, H1-10, PDGFC, XCL2, SLC9A8,
FA2H, TMC1, SUGCT, TAS2R16, TBC1D26, GADD45A, KLHL13, SEC23A, SVOPL, WDCP, LNPEP, PHKA1, UNC119B, NAPEPLD, EXOC3L4, OR2L3, NDP, RAB32, GBP4, CPNE3, HSD11B1, TRPC1, MMUT, TUSC1, SLC38A11,
EMB, CISH, PRR18, APOOL, DNAH2, ANO5, MAN1A1, ATG4D, DHRS4, PRKX, SGSM3, RNF207, TNFRSF21, GRHL3, SERTAD4, IRX6, SSTR5, EIF4EBP1, CPNE8, ADAM7, ZNF470, ADAMTS18, MRC1, OR4C12, FAM169A,
MKNK2, TSLIG3A, TEX35, LGALS16, RPGR, SPATA32, TRIM26, ZC3H12A, COMTD1, UNG, NOG, SGMS2, CCDC157, HTR5A, RFX4, ZNF142, CALCA, ENTPD6, ANKRD37, ZSCAN29, ZNF713, ACBD3, ATP6V1G3, TAS2R5, SIAE,
TBC1D24, ARL6IP5, EFCAB11, CRYM, FBXO47, OR2T12, IFT25, SRRM4, PFKFB1, SLC35E1, SLC10A7, RGS9, PRKAB2, IL22, TCEAL2, FCN1, P2RY12, TERF2IP, STAG1, CLTRN, NKX3-2, MYL4, CYTH4, SLC6A9, DRD5,
IL34, LAG3, KDM4C, HACL1, NLRP10, UBN1, SLC22A2, KLHL18, PCDH11X, TMEM39A, PLGRKT, SS18L1, PLCB1, PPP1R14C, TASOR2, NCF2, EPDR1, NUDT15, GLUD1, SERPINA5, ZNF445, TANGO2, FAM47E, CD22, FAXC,
AGBL2, SLC25A24, NCKIPSD, MCTP1, TAT, ABCA13, ZSCAN16, SLC39A8, ELMO1, FGL2, ZC3HAV1L, PIBF1, MAST4, PRPS1L1, PRMT8, STARD3NL, SLC2A12, DLGAP2, MACROD2, DCTPP1, OTOL1, STOML3, MAPK4, CCDC126, TCEAL1,
DDX4, PTK6, DLG2, FBXO33, EML6, SYNRG, TECRL, ASCL5, DNAJC10, SNX18, SEMA5A, BAZ1A, PDCD2L, FBXO43, PDGFRA, ADAMTS15, BMAL1, TMCC2, MMP16, IRX5, SFT2D1, MAGEE2, ZDHHC17, SLF2, PAX1,
P2RY14, CISD1, RGCC, DENND1A, CDHR4, ZNG1A, TLR7, PATE2, CTSV, SDF2L1, HLA-DQB1, EPHA5, POU5F2, SNX12, CEBPB, EDEM2, SYTL2, DYNAP, ANKRD50, GLB1L, AP1G2, FKBP7, ZNF253, DKK1, PPP1R3E,
SPAG4, ST3GAL5, L3MBTL1, PSAPL1, HIBADH, DUSP8, HOXD9, MAMLD1, DDC, PHTF1, SFTPA2, FAM47C, CYP2U1, SP9, KANSL1L, FCER1G, SOX15, PPM1N, PDGFD, SAR1A, TMEM268, DNAJC6, RUNX2, GGN, C12orf56,
PGM1, CALR3, PCDHA12, GFRA4, TIGAR, RSRP1, PRKAR2A, PAQR8, SCIMP, ZCWPW1, SYNJ2, CCSAP, GIMAP1, KLF15, MCU, ULK3, CREBL2, SEC22C, PLP2, SIVA1, HLA-DOB, SLITRK5, INSIG1, OR1N1, BTN1A1,
DNAJA4, NT5C3A, PACSIN3, DAND5, OR5T2, SLA, RNF135, SERP1, MGARP, USP6NL, MUC15, REPS2, ABHD17B, ZNF816, PNOC, HOXC11, AKR1C2, IFI44, CDR2, RPL22L1, CCDC110, DKK3, HSD17B13, FIBIN, RGS21,
WDFY4, TMEM67, RBM27, DSC3, LMCD1, NRP1, PATJ, DOCK4, TMEM25, SUN3, RCN2, PODN, AIMP1, CYB561D2, MT1HL1, USP26, NDST2, PURB, GOLGA5, RHOXF1, RBP4, PCARE, TRIM77, POLE4, ARL13B,
TMEM151A, GSX2, BLZF1, RIOK3, PNMT, ADAM22, SAT2, PCDHGB6, TAC1, PDE3A, SYDE1, IGFBP3, SLC6A20, XPA, OR5T1, SYN3, CEACAM21, SERPINB6, DPP10, ACADL, ANO4, GNAO1, ARL11, KLF2, DIRAS2,
TAF4, LDLRAD3, KHDC4, HEXA, BPIFB1, PITPNA, ATOSA, SFRP4, ZNF394, NSUN6, C18orf54, PFKL, SIGLEC6, GPSM2, SLC28A2, NUDT13, CCDC43, CLEC2D, SLC19A3, SERP2, METTL27, ST18, SNURF, QTMAN, NEMF,
FBXO3, UBE2R2, PHKG2, SMIM7, INSYN2A, BTBD10, PADI3, LIN9, MSRB2, CAPS, SCAMP2, PLAT, C11orf42, ZNF491, EFCAB13, NOVA2, ZNF613, MPP2, ICAM4, MUC22, KCNQ4, ZFHX4, PYROXD2, HOXB5, VAMP3,
H1-8, KCNJ3, ITGAE, CST5, DUSP16, CHST8, XTBD1, OR52K1, GJB3, IRS1, OMA1, CTF1, CLEC4F, BRINP2, SH2D3A, VDAC2, GTPBP1, SSX3, VPS13C, OR8B4, PTPRM, AKAP8, SMARCAL1, CNTNAP5, SLC35D2,
P2RX2, FANCF, NHLRC3, POMGNT2, IRAK3, KAZALD1, CRH, RAP2B, OOSP2, PGBD4, CTNNB1, LZTR1, FSD1L, RFXAP, ARRB2, DUSP7, SMPDL3A, TMEM158, MYH11, CDADC1, RALGAPB, MPV17L, CCDC8, PLBD1, TMPRSS2,
CD9, LRRC4, TMEM233, RITA1, NPFF, SETD9, PLEKHH2, ZBTB26, CLDN19, DNAJB11, KRT31, JCHAIN, TMEM218, BCL2L13, RASGRF1, ZNF587B, KRTAP4-5, RGS2, FFAR4, TGM4, HERC5, GDF2, SOX8, FAM114A1, CCL11,
REEP5, PXMP2, TNNI3K, TOPORS, SLC61A1, IQCK, BMPR1A, IRX4, IL13RA2, CDCA7L, ECT2L, RAB38, SOWAHC, LCE3A, ZNF446, SLC24A3, SPANXN1, VMO1, GLA, PLEKHG7, TBC1D23, CHCT1, ZNF181, ABCF3, CFAP73,
PDZRN3, BTLA, KCNIP1, NDNF, GON7, SURF4, LIPI, SOCS4, DMXL2, QTRT1, KCNJ13, TMEM38B, TMT1A, STYXL2, MYH3, RPS6KA6, PSMD9, TRAPPC3L, INHBB, SLITRK4, NCKAP5L, PDXP, FNDC11, ADSS1, BCDIN3D,
FIBP, COX8C, PPP1R3G, TAFA5, CIC, HEY2, STON1, NWD1, SPATA16, ZZZ3, ICOS, KRTCAP3, AMN, CHST2, TREX2, SELE, IDH1, CCNDBP1, PHLPP2, TNFSF15, C2CD4A, NFATC2IP, PPM1H, ARL4D, RNF125,
SLC37A3, RFPL1, RFX3, PVR, FEM1C, CDH6, PLXNA2, GCFC2, FOXD2, GSPT2, NR6A1, ANKRD30B, GALNT4, QRFPR, NECAP2, NANOGNB, OR7G2, JAKMIP1, EPM2AIP1, WRN, THSD4, ZFAND3, OR1N2, OVCA2, NRCAM,
LUZP4, ABHD13, FGFBP3, PNPLA7, MNDA, BCL9, TMEM267, LIN28A, SDC3, ZNF776, CNPPD1, FLT1, SRSF4, CLDN10, POMC, MANF, TNRC6A, HACD3, NDST3, AKAP3, LMOD3, TRIM62, CRIM1, PREP, BCKDHB,
MYLK, FBXL16, NR3C1, TMEM60, SNCAIP, MT1X, STX1A, CERKL, ZNF486, SLC6A5, OR10A5, SHPRH, SLC25A28, GATM, NAGS, PTGR1, TGFBR3L, RAB11FIP2, CELF1, MAOB, LTBP1, MLLT3, MARCHF10, SLC44A2, TAOK3,
SLC16A7, OTUB2, OR11A1, OR52N2, LRRC57, MAP3K3, FOXO3B, ZNF395, RC3H2, KIF27, OCRL, MAIP1, TENT5D, RILP, SLC19A2, DNAJC4, CASP2, NDFIP2, CCDC70, TMED7, ENTPD8, CCL8, LRRC18, DYNLL2, SOFU1,
SETD3, EIF4E2, ZACN, NDFIP1, RMND5A, TMEM138, TLCD3A, PNPLA4, NME7, NPHS2, CD247, PRKACG, RAB5IF, LTB4R, DYRK1B, B3GNT1, AMMECR1L, ONECUT2, TNFAIP2, CDC14A, CPXM1, KALRN, ABHD5, MAP1LC3C, KLHL29,
CELF4, OR1J2, MRM1, SIRPD, LDHAL6A, TMEM86B, SUSD2, STK3, UBE4B, OTUD1, RIN3, ID4, AGTR1, OSBP2, KRT6A, ENPP3, TMEM184C, PAQR9, GNG2, FAM180A, OR6N1, TAS2R9, ADGRL2, ADGRL4, EBF2,
TUSC2, UBR3, OR51I1, B3GALT4, ABI2, SPAG17, CLC, RAB43, USH1G, KNSTRN, TTLL4, ZNF804B, PPIF, LHX2, SELENOO, PHOX2A, CFDP1, SRSF5, CYP39A1, APOA4, TNFRSF10C, PPM1L, GDAP2, ADGRA2, MTMR8,
SHLD2, SPPL2C, PHOX2B, PRRX2, SELENOM, ATP6V0D2, IGDCC4, C9, RABEP1, PLEKHJ1, GSTT2B, PAQR3, LANCL3, OSBPL1A, POLE3, NKD1, KCNJ16, TSSK6, SPATA4, LY6K, RHOF, RCN1, ZDHHC11, STK32A, STAC2,
HDHD5, MCUB, TRIML2, C5orf47, PEX1, ZMYND10, FHIT, THAP7, IZUMO1, CDKL1, GIMAP7, PHKB, C7orf33, MINDY3, MINPP1, LRRD1, LGALS8, ZNF783, RWDD1, CIB3, RESF1, SPATA25, LIPG, ALK, ACVRL1,
LIPH, P2RX5, CFAP77, MMAA, CPNE4, PODXL2, PBK, GALNT8, FAS, ADGRE2, OTOG, R3HCC1L, TRIM25, NAV3, ZNF766, SLC16A2, CATSPER2, SIGLECL1, NLRP12, DRAM2, TRIM31, RNLS, MTDH, SLC2A13, ATP10D,
EEF2K, ZC2HC1A, ZNF785, IL4, TXNDC17, PSRC1, SHISAL2B, DHRS4L2, FBXL8, CDC42SE2, TMPRSS15, MYOCD, ZDHHC8, SLC2A7, MYL9, MYCL, OR4E2, SOX14, PON2, KLRG1, ATP8B4, ZNF750, NEDD4, DSCC1, TRIM45,
PNRC1, ERLIN2, CTSF, QPCT, C20orf96, C16orf89, NNMT, TNFRSF10A, TCAF1, ZNF793, DYM, OTOA, HDAC11, GNPAT, CLPX, RPS6KB1, SP4, CNTRL, STRC, ITLN1, GATD3, LSM14A, IGFBP6, ZNF841, OR51A2,
SFXN1, OR2T6, HMGXB4, STOML2, EFHC2, OR8D4, CDKL5, ABHD18, CNTN3, APOL3, HOXB7, CENPX, EYA4, OR10A2, IL17RB, OR4C15, HNMT, ZNF571, DGAT2, GAP43, HOXB6, MAPDA, ZNF700, TRPC6, STXBP5L,
DAW1, HPGDS, PNLIPRP1, HSPH1, TMPRSS11F, SERPINA7, RNF103, GLIPR1L1, PRRX1, SVBP, GPX8, FANCM, PIK3C2B, MFSD2B, CLMB, GOLGA3, VPS26B, SRGAP1, UNC5C

Link: https://depmap.org/portal/cell_line/ACH-001526
